microRNA set: Coronavirus disease - COVID-19
Species: Mus musculus
Database: miEAA, KEGG mature

microRNAs (226):
mmu-let-7a-5p mmu-let-7b-5p mmu-let-7c-5p mmu-let-7d-5p mmu-let-7e-5p mmu-let-7f-5p mmu-let-7g-5p mmu-let-7i-5p mmu-miR-103-3p mmu-miR-106a-5p mmu-miR-106b-5p mmu-miR-10a-5p mmu-miR-10b-5p mmu-miR-1187 mmu-miR-1192 mmu-miR-1194 mmu-miR-1195 mmu-miR-1198-5p mmu-miR-1199-5p mmu-miR-122-5p mmu-miR-124-3p mmu-miR-125a-5p mmu-miR-125b-5p mmu-miR-126a-3p mmu-miR-129-5p
mmu-miR-1306-5p mmu-miR-130a-3p mmu-miR-136-5p mmu-miR-138-5p mmu-miR-141-3p mmu-miR-142a-3p mmu-miR-143-3p mmu-miR-144-3p mmu-miR-146a-3p mmu-miR-146a-5p mmu-miR-146b-5p mmu-miR-149-5p mmu-miR-150-5p mmu-miR-155-5p mmu-miR-15a-5p mmu-miR-16-5p mmu-miR-17-5p mmu-miR-181a-5p mmu-miR-181b-5p mmu-miR-182-5p mmu-miR-185-5p mmu-miR-188-3p mmu-miR-1894-5p mmu-miR-1896 mmu-miR-1897-3p
mmu-miR-1912-3p mmu-miR-1930-5p mmu-miR-1933-3p mmu-miR-1934-5p mmu-miR-194-5p mmu-miR-1953 mmu-miR-1955-3p mmu-miR-1961 mmu-miR-19a-3p mmu-miR-19b-3p mmu-miR-1a-3p mmu-miR-1b-5p mmu-miR-200a-3p mmu-miR-200b-3p mmu-miR-200c-3p mmu-miR-202-3p mmu-miR-203-3p mmu-miR-205-5p mmu-miR-206-3p mmu-miR-208a-5p mmu-miR-20a-5p mmu-miR-20b-5p mmu-miR-216a-5p mmu-miR-216b-5p mmu-miR-223-3p
mmu-miR-23a-3p mmu-miR-24-3p mmu-miR-26a-5p mmu-miR-27a-3p mmu-miR-290a-5p mmu-miR-291b-3p mmu-miR-292a-5p mmu-miR-296-3p mmu-miR-297a-5p mmu-miR-297b-3p mmu-miR-298-5p mmu-miR-29a-3p mmu-miR-301b-3p mmu-miR-3057-3p mmu-miR-3058-5p mmu-miR-3064-5p mmu-miR-3065-5p mmu-miR-3068-5p mmu-miR-3074-2-3p mmu-miR-3077-3p mmu-miR-3082-3p mmu-miR-3082-5p mmu-miR-3085-3p mmu-miR-3086-3p mmu-miR-3087-3p
mmu-miR-3088-3p mmu-miR-3089-5p mmu-miR-3095-5p mmu-miR-3097-3p mmu-miR-3097-5p mmu-miR-30a-5p mmu-miR-30c-5p mmu-miR-30e-5p mmu-miR-31-5p mmu-miR-3100-5p mmu-miR-3102-3p mmu-miR-3104-5p mmu-miR-3106-5p mmu-miR-3108-5p mmu-miR-3113-5p mmu-miR-324-3p mmu-miR-326-3p mmu-miR-329-3p mmu-miR-33-5p mmu-miR-330-5p mmu-miR-339-5p mmu-miR-340-5p mmu-miR-344f-3p mmu-miR-3470b mmu-miR-3473a
mmu-miR-3473d mmu-miR-3475-3p mmu-miR-34b-5p mmu-miR-350-3p mmu-miR-351-5p mmu-miR-3572-3p mmu-miR-362-3p mmu-miR-362-5p mmu-miR-367-3p mmu-miR-375-3p mmu-miR-376b-3p mmu-miR-378a-3p mmu-miR-381-3p mmu-miR-410-5p mmu-miR-425-5p mmu-miR-431-5p mmu-miR-433-3p mmu-miR-450b-3p mmu-miR-450b-5p mmu-miR-455-3p mmu-miR-466a-3p mmu-miR-466a-5p mmu-miR-466b-3p mmu-miR-466c-3p mmu-miR-466d-3p
mmu-miR-466d-5p mmu-miR-466e-3p mmu-miR-466e-5p mmu-miR-466f mmu-miR-466f-3p mmu-miR-466f-5p mmu-miR-466g mmu-miR-466h-5p mmu-miR-466i-3p mmu-miR-466i-5p mmu-miR-466j mmu-miR-466k mmu-miR-466l-3p mmu-miR-466l-5p mmu-miR-466m-3p mmu-miR-466m-5p mmu-miR-466n-3p mmu-miR-466n-5p mmu-miR-466o-3p mmu-miR-466p-3p mmu-miR-466p-5p mmu-miR-467f mmu-miR-467g mmu-miR-484 mmu-miR-489-3p
mmu-miR-495-3p mmu-miR-505-5p mmu-miR-509-5p mmu-miR-5098 mmu-miR-5101 mmu-miR-511-3p mmu-miR-511-5p mmu-miR-5113 mmu-miR-5114 mmu-miR-5116 mmu-miR-5123 mmu-miR-5125 mmu-miR-5128 mmu-miR-5133 mmu-miR-5135 mmu-miR-539-3p mmu-miR-541-5p mmu-miR-544-5p mmu-miR-546 mmu-miR-665-3p mmu-miR-669b-5p mmu-miR-669e-5p mmu-miR-669f-3p mmu-miR-669m-3p mmu-miR-669m-5p
mmu-miR-674-5p mmu-miR-692 mmu-miR-694 mmu-miR-695 mmu-miR-697 mmu-miR-706 mmu-miR-709 mmu-miR-712-5p mmu-miR-717 mmu-miR-741-3p mmu-miR-759 mmu-miR-7a-1-3p mmu-miR-7a-2-3p mmu-miR-7a-5p mmu-miR-7b-5p mmu-miR-802-5p mmu-miR-873a-5p mmu-miR-875-5p mmu-miR-876-5p mmu-miR-878-5p mmu-miR-881-3p mmu-miR-882 mmu-miR-9-5p mmu-miR-92a-2-5p mmu-miR-93-5p
mmu-miR-98-5p
